# rigid spine muscular dystrophy 1

Organism: Rattus norvegicus
Source: Alliance of Genome Resources disease annotations
Evidence codes: IEA electronic annotation

A congenital muscular dystrophy characterized by intrasarcoplasmic aggregates of desmin resulting in spinal rigidity, abnormal posture (limitation of neck and trunk flexure), progressive scoliosis of the spine, early marked cervico-axial muscle weakness with relatively preserved strength and function of the extremities and progressive respiratory insufficiency that has material basis in homozygous or compound heterozygous mutation in the SEPN1 gene on chromosome 1p36.

Associated genes (1):
- Selenon (selenoprotein N): implicated via orthology, IEA based on SELENON (Hsa), Selenon (Mmu)

Identifier: DOID:0110633
Synonyms: classic MMD; classic multiminicore disease; classic multiminicore myopathy; CMYP3; congenital muscular dystrophy, merosin positive with early spine rigidity; congenital muscular dystrophy with rigid spine
Parent terms: is a congenital muscular dystrophy; is a autosomal recessive disease; is a scoliosis
